Drug targets in DrugBank (Homo sapiens), drug, status and target genes

(2S)-N-[(3S)-1-(2-AMINO-2-OXOETHYL)-2-OXO-1,2,3,4-TETRAHYDROQUINOLIN-3-YL]-2-CHLORO-2H-THIENO[2,3-B]PYRROLE-5-CARBOXAMIDE (experimental): PYGM
(3,4,5-Trihydroxy-6-Hydroxymethyl-Tetrahydro-Pyran-2-Yl)-Phosphoramidic Acid Dimethyl Ester (experimental): PYGM
(3R,4R,5R)-5-(HYDROXYMETHYL)-1-(3-PHENYLPROPYL)PIPERIDINE-3,4-DIOL (experimental): PYGM
(3S,5R,7R,8S,9S,10R)-7-(hydroxymethyl)-3-(2-naphthyl)-1,6-dioxa-2-azaspiro[4.5]decane-8,9,10-triol (experimental): PYGM
(3S,5R,7R,8S,9S,10R)-7-(hydroxymethyl)-3-(4-methylphenyl)-1,6-dioxa-2-azaspiro[4.5]decane-8,9,10-triol (experimental): PYGM
(5R,7R,8S,9S,10R)-7-(hydroxymethyl)-3-phenyl-1,6-dioxa-2-azaspiro[4.5]dec-2-ene-8,9,10-triol (experimental): PYGM
(5S,7R,8S,9S,10R)-3-Amino-8,9,10-trihydroxy-7-(hydroxymethyl)-6-oxa-1,3-diazaspiro[4.5]decane-2,4-dione (experimental): PYGM
(S)-2-CHLORO-N-(1-(2-(2-HYDROXYETHYLAMINO)-2-OXOETHYL)-2-OXO-1,2,3,4-TETRAHYDROQUINOLIN-3-YL)-6H-THIENO[2,3-B]PYRROLE-5-CARBOXAMIDE (experimental): PYGM
({[(3E)-2'-Oxo-2',7'-dihydro-2,3'-biindol-3(7H)-ylidene]amino}oxy)acetic acid (experimental): PYGM
1-Deoxy-1-acetylamino-beta-D-gluco-2-heptulopyranosonamide (experimental): PYGM
1-Deoxy-1-methoxycarbamido-beta-D-gluco-2-heptulopyranosonamide (experimental): PYGM
1-deoxy-1-methoxycarbamido-beta-D-glucopyranose (experimental): PYGM
2,3-Dicarboxy-4-(2-Chloro-Phenyl)-1-Ethyl-5-Isopropoxycarbonyl-6-Methyl-Pyridinium (experimental): PYGM
2-(Beta-D-Glucopyranosyl)-5-Methyl-1,2,3-Benzimidazole (experimental): PYGM
2-(Beta-D-Glucopyranosyl)-5-Methyl-1,3,4-Benzothiazole (experimental): PYGM
2-(Beta-D-Glucopyranosyl)-5-Methyl-1,3,4-Oxadiazole (experimental): PYGM
2-CHLORO-N-[(1R,2R)-1-HYDROXY-2,3-DIHYDRO-1H-INDEN-2-YL]-6H-THIENO[2,3-B]PYRROLE-5-CARBOXAMIDE (experimental): PYGM
2-CHLORO-N-[(3R)-2-OXO-1,2,3,4-TETRAHYDROQUINOLIN-3-YL]-6H-THIENO[2,3-B]PYRROLE-5-CARBOXAMIDE (experimental): PYGM
2-DEOXY-3,4-BIS-O-[3-(4-HYDROXYPHENYL)PROPANOYL]-L-THREO-PENTARIC ACID (experimental): PYGM
2-Deoxy-Glucose-6-Phosphate (experimental): PYGM
3,8,9,10-tetrahydroxy-7-hydroxymethyl-6-oxa-1,3-diaza-spiro[4.5]decane-2,4-dione (experimental): PYGM
4-{2,4-Bis[(3-Nitrobenzoyl)Amino]Phenoxy}Phthalic Acid (experimental): PYGM
4-{2-[(3-Nitrobenzoyl)Amino]Phenoxy}Phthalic Acid (experimental): PYGM
4-{3-CHLORO-4-[3-(2,4-DICHLORO-BENZOYL)-UREIDO]-PHENOXY}-BUTYRIC ACID (experimental): PYGM
4-{4-[3-(2,4-DICHLORO-BENZOYL)-UREIDO]-2,3-DIMETHYL-PHENOXY}-BUTYRIC ACID (experimental): PYGM
5-{3-[3-(2,4-DICHLORO-BENZOYL)-UREIDO]-2-METHYL-PHENOXY}-PENTANOIC ACID (experimental): PYGM
7-{2,6-DICHLORO-4-[3-(2-CHLORO-BENZOYL)-UREIDO]-PHENOXY}-HEPTANOIC ACID (experimental): PYGM
8,9,10-Trihydroxy-7-hydroxymethyl-2-thioxo-6-oxa-1,3-diaza-spiro[4.5]decan-4-one (experimental): PYGM
8,9,10-trihydroxy-7-hydroxymethyl-3-methyl-6-oxa-1,3-diaza-spiro[4.5]decane-2,4-dione (experimental): PYGM
Asiatic acid (experimental): PYGM
Beta-D-Glucopyranose Spirohydantoin (experimental): PYGM
Betulin (status not stated): PYGM
C-(1-Azido-Alpha-D-Glucopyranosyl) Formamide (experimental): PYGM
C-(1-hydrogyl-beta-D-glucopyranosyl) formamide (experimental): PYGM
CP-320626 (experimental): PYGM
Heptulose-2-Phosphate (experimental): PYGM
Indirubin-5-sulphonate (experimental): PYGM
Monofluorophosphate ion (experimental): PYGM
N-(Benzoylcarbamoyl)-beta-D-glucopyranosylamine (experimental): PYGM
N-[(5S,7R,8S,9S,10R)-8,9,10-Trihydroxy-7-(hydroxymethyl)-2,4-dioxo-6-oxa-1,3-diazaspiro[4.5]dec-3-yl]acetamide (experimental): PYGM
